# negative regulation of GTPase activity

Organism: Mus musculus
Source: Gene Ontology annotations
Aspect: biological process
Evidence codes: IBA biological aspect of ancestor; IDA direct assay; IMP mutant phenotype; ISO sequence orthology; ISS sequence or structural similarity

Any process that stops or reduces the rate of GTP hydrolysis by a GTPase.

Genes annotated directly (14):
- Amot (angiomotin): acts upstream of or within, IMP (negatively regulates GTPase activity; has input Rac1) PMID:17699752
- Bbs4 (Bardet-Biedl syndrome 4): acts upstream of or within, IMP (occurs in kidney medulla cell) PMID:23716571
- Dab2ip (disabled 2 interacting protein): involved in, IMP PMID:19948740
- Lrch1 (leucine-rich repeats and calponin homology (CH) domain containing 1): involved in, IDA PMID:28028151; ISO
- Lrrk2 (leucine-rich repeat kinase 2): acts upstream of or within, ISO PMID:22423108
- Mkks (McKusick-Kaufman syndrome): acts upstream of or within, IMP (occurs in kidney medulla cell) PMID:23716571
- Rap1gds1 (RAP1, GTP-GDP dissociation stimulator 1): acts upstream of or within, IDA PMID:26975711; IMP (occurs in fibroblast of cardiac tissue; has input Rac1) PMID:26975711; IMP PMID:29921611
- Rcc2 (regulator of chromosome condensation 2): involved in, IMP (has input Rac1; happens during substrate adhesion-dependent cell spreading; has input Arf6; happens during substrate adhesion-dependent cell spreading) PMID:19738201; IMP (has input Rac1) PMID:25074804; ISO
- Rrp1b (ribosomal RNA processing 1B): involved in, IMP PMID:18081427
- Sh3bp4 (SH3-domain binding protein 4): involved in, ISS; IBA; ISO
- Spry1 (sprouty RTK signaling antagonist 1): acts upstream of or within, IDA PMID:11585837
- Spry2 (sprouty RTK signaling antagonist 2): acts upstream of or within, IDA PMID:11585837
- Ttc8 (tetratricopeptide repeat domain 8): acts upstream of or within, IMP PMID:23716571
- Usp17le (ubiquitin specific peptidase 17-like E): involved in, ISS

Genes annotated directly: involved in, ISO (8):
- Pecam1 (platelet/endothelial cell adhesion molecule 1)
- Tsc1 (TSC complex subunit 1)
- Arrb2 (arrestin, beta 2)
- Arrb1 (arrestin, beta 1)
- Gpsm1 (G-protein signalling modulator 1 (AGS3-like, C. elegans))
- Adcyap1 (adenylate cyclase activating polypeptide 1)
- Rgn (regucalcin)
- Ptprn2 (protein tyrosine phosphatase receptor type N polypeptide 2)

Genes annotated directly: involved in, ISS; ISO (4):
- Arfgef1 (ARF guanine nucleotide exchange factor 1)
- Arl2 (ADP-ribosylation factor-like 2)
- Plxnb3 (plexin B3)
- Tmed2 (transmembrane p24 trafficking protein 2)

Identifier: GO:0034260
Synonyms: down regulation of GTPase activity; down-regulation of GTPase activity; downregulation of GTPase activity; negative regulation of guanosinetriphosphatase activity
Parent terms: is a regulation of GTPase activity; is a negative regulation of biological process; is a negative regulation of hydrolase activity
